Organism: Mus musculus
Source: miEAA, miRPathDB GO Biological process mature

microRNAs (4):
- mmu-miR-151-5p
- mmu-miR-1936
- mmu-miR-697
- mmu-miR-2861

microRNA set: ribonucleotide metabolic process
